Organism: Rattus norvegicus
Source: Gene Ontology annotations
Aspect: biological process
Evidence codes: IDA direct assay; ISO sequence orthology; ISS sequence or structural similarity

Genes annotated directly (4):
- Hrg (histidine-rich glycoprotein): involved in, ISS; ISO
- Hrgl1 (histidine-rich glycoprotein like 1): involved in, ISS; ISO
- Il18 (interleukin 18): involved in, IDA PMID:19717152
- Tmbim1 (transmembrane BAX inhibitor motif containing 1): involved in, ISO

Further genes annotated to more specific terms (3):
Mir17 Mir27b Mir106a

GO term: positive regulation of blood vessel remodeling
Any process that activates or increases the frequency, rate or extent of blood vessel remodeling.
Identifier: GO:2000504
Synonyms: positive regulation of blood vessel remodelling
Parent terms: is a positive regulation of tissue remodeling; is a regulation of blood vessel remodeling
Regulates: positively regulates blood vessel remodeling
Child terms with annotated genes: positive regulation of pulmonary blood vessel remodeling (3)
